Organism: Homo sapiens
Source: Harmonizome dataset Klijn et al., Nat. Biotechnol., 2015 Cell Line Gene Expression Profiles
Set type: cell line
Association: gene-cell line associations by differential expression of gene across cell lines
Measurement: gene expression by RNA-seq

High expression (918):
CEP164, COPRS, POLR2C, GPKOW, KIF24, UTP6, NIPA1, ANKS3, MYO1E, LOC648987, ECI1, CNST, DNAAF8, TNFRSF1A, SIRT3, INAVA, SELENOW, CREBBP, MAGED1, HIBADH, GFER, SEC23A, PPP1R11, UBAP2, IGDCC4,
GALT, JMJD8, MLF2, COQ9, NAA60, C17orf107, CIAPIN1, ABHD4, TERF1, GLYR1, DNAJA3, NUBP2, ADD1, TCP11L1, ATXN10, PACS1, GLIS2, CDC73, SHB, CHRNE, DECR2, STUB1, FAM193A, E4F1, UBAP1,
ZNF500, DOK4, CCDC102A, ATP9A, DCTN3, EEF2KMT, MGRN1, HSD17B10, WWC3, CMC2, TFE3, ZNF213, METTL26, TRIM39-RPP21, NME3, HCFC1R1, PGP, DCAF10, PSMC3, TRIM26, ARL13B, RPP21, SPSB2, ZNF384, CFAP263,
RNF4, COPS7A, CDCA3, TUBB, TSC2, PQBP1, ZNF346, EEF1A2, NUDT16L1, RHBDL1, ALG1, MRPS18B, POLR2M, RBM42, USP5, TENT4B, LINC00999, CREB3, MIR1825, TSR3, FLOT1, PAPSS2, RHOT2, POFUT1, NUAK1,
HINT2, DHX16, SBSPON, EME1, ACOX3, ZNF598, ABCB8, RUFY1, GRAMD1A, CHD1L, ARAF, FANCG, MYO1C, NTHL1, SFXN1, CACNA1H, FLYWCH2, COPZ2, WDR62, GABPB1, GLRX2, THOC6, SIK3, GATB, SLC2A4RG,
AJUBA, CHD3, RNF214, ROGDI, ADCY9, PAM16, CEP89, FAAP24, IQSEC2, DNAAF5, S100A10, PSMB5, NMRAL1, CDK16, RO60, TRAP1, SF3B4, BET1L, GPATCH1, NXPE3, MYL6, BUD13, SNF8, NDUFB11, BRMS1L,
PEPD, MAML1, ARL2BP, PRSS54, C1orf198, TSR2, UNKL, IFT38, MTX1, VCP, TSSC4, SLC35A2, LINC00294, CDAN1, RPL13P5, TPM3, MRPS34, CFL2, GDPD5, NAGPA, DDX41, NUP98, NME1-NME2, SF3B2, CHTF18,
TRMT10B, HACD1, FAF2, NDE1, FAM177A1, RILPL1, ZNF675, GNB5, TRIM39, UBN1, AHCYL2, PDK2, LTBP1, AASS, LOC730098, LRRC59, NME2, ATOH8, TLN1, MAPK9, PRMT5, KCTD1, WDR13, TRAM1, ABCF1,
MRPL28, LIN37, HSPB1, AFAP1, RASL11A, ST7-OT3, RAD1, ZNF408, TESK1, ELOB, PHRF1, ST7, SAMD11, SUV39H1, GLYCTK, ANKRD37, AMBRA1, MRPL23, OVCA2, TLN2, WNK1, ALDH1B1, SNHG33, BCO2, ENO3,
RBM3, UGDH, PDE8B, SMKR1, HEATR5A, STAG3L4, HADHA, PRMT7, ATN1, RNF115, SH3TC1, SS18, EHD2, TIMM22, MFGE8, CENPN, CSTPP1, TANGO6, DPH1, ANKRD40, PELP1, AP2A2, CLEC16A, AAAS, UBR4,
EXOSC3, OTULINL, GCOM1, NOP2, LOC100506870, PMM2, FAM13A-AS1, NDUFS8, SUPT6H, CCDC77, NXN, ZNF205, STAM, BCL9, PLCE1, TLCD4, SNX1, LACTB, TIMM17B, FAM13A, PGCKA1, TELO2, ZNF641, SLC49A4, TVP23C-CDRT4,
KLB, FOSL2, RGS11, GPR156, CENPO, ARFGAP2, PCED1B, MYO9A, SLX4, TBCB, RHOBTB1, CDRT4, CPS1, PRR5L, DAPK2, NELFA, PSMA6, SEMA3B, KLHL15, BNIP1, NRBP1, TACC3, ZNF319, SLC35B1, HAGH,
DSTNP2, SMARCD3, CENPL, ID3, FOXJ2, PRMT5-AS1, PHLPP2, C5, PAPLN, TNIP2, UBA1, SNX17, C1R, SCCPDH, RNF111, MRTFA, BABAM2, TPM2, ABCC1, ZNF732, CABYR, CACNA1G, CUL2, KLHL29, SPAG5,
DNMT3A, DTD2, PRAG1, KIF23, SCNM1, SLC4A2, NBDY, FGD1, TRAF7, BOD1, HDDC2, NRM, SKP2, GTPBP4, POLR3C, MPPE1, RHBDD2, ACP2, TRIP4, TCAF1, GALE, OTUD7B, KRT80, AOPEP, NUP160,
DCAF12, TNFAIP8L2-SCNM1, AKR1C3, KAT7, DDX59, ZFP64, PALLD, ZNF248, BRIX1, LPP, ATP5MC1, PSMD4, CAND2, LRRC73, LEO1, ATPAF2, RAB11FIP3, TRIM68, WTIP, CCDC9, KMT2B, RNH1, BEND3P3, TLCD4-RWDD3, ACADVL,
ATAD3A, WDR1, LIMS2, MLST8, TPSG1, ANTKMT, PCBP2, PIF1, MBIP, NPRL3, NCKAP1, RNF207, ATAD3B, ADGRG2, SNAPIN, PRKAB2, WHAMMP3, RPA1, RPUSD1, STX18, PIP5K1A, PAIP1, KRABD3, PACSIN3, MAP1A,
LBH, SELENOS, TARS3, DPP8, RBKS, GLTPD2, SQSTM1, ARNT, MRPS30, ANO6, RPS2, NAALAD2, METTL1, MRFAP1, DAD1, TPI1, TSPYL2, GALM, FTSJ1, SIK2, GTF2A2, HTT, POLDIP2, NFU1, HNRNPAB,
TCF25, POLR1H, ZCCHC24, SYNGR3, STAU2, HUWE1, GNL1, TADA2B, PSMB4, ALKBH6, CREM, RBM23, ZMAT5, SPG21, MSRB2, TPD52L1, RAB24, ACOT9, DAP, PPP1R9B, RCC1L, CKS1B, BBS1, CREB3L1, OAZ3,
GAPDH, TFG, SYBU, AXIN1, NBPF1, CDK18, TOGARAM2, TROAP, PRORP, INTS3, FTO, LARP6, KIAA1191, CTU2, PPARA, TAF6, CSRP1, ANXA2P2, SAMD14, DHRSX, MXD4, SLC2A13, ZBTB35, RACGAP1, COPZ1,
FBXL18, NACC2, SDCCAG8, PALS1, FAM219A, TNNC1, NDUFAF3, ZBED1, ADCY7, GPN2, BACE1-AS, SCO1, KIF5B, UBALD1, CHP1, RAB18, GLS, CLPX, GARRE1, ST7-AS1, PARN, ALDH3B1, PRDX4, SLC5A4, ARPC4,
MIR4667, ANXA2, NFE2L1, GPI, GOLIM4, TEDC2, PIGS, UXT-AS1, TAGLN, EMG1, MAGED2, NME1, MRPL9, TYRO3, CAMSAP2, HLA-A, FAM184B, MYL9, KIFC3, LOC286190, DNAJC10, AQP11, GTF3C2-AS1, RAB6B, NHERF2,
SMAD6, ATXN2, CFAP20, TAPBPL, CAPZB, LIMCH1, FAM120AOS, TFR2, SLC25A22, MYO10, UBE2Z, UXT, IGF2BP1, UBE2I, ZPR1, PRKCZ, STX4, ZC3H3, ANKRD52, ABCC4, LMF1, TMUB1, FASTK, TIGD2, PMM1,
HAUS2, MZT2B, GPR107, SLC25A1, CCDC106, SLC38A7, USP25, MRPS28, FRMD3, IL17RC, NPAS1, LTBR, FKBP10, UBE4A, OTUD5, GFPT1, SPIRE2, FAM120C, B4GALT7, KMT2A, USP11, SMYD4, SPTAN1, PHPT1, PRICKLE3,
GOT2, SNX27, CAPNS1, POLR3K, IFT22, SERPINH1, METTL16, SDR39U1, RIC8A, IMPA2, UQCC4, BACE1, PALM, MOV10, ARHGEF10L, ZNF738, MTCL1, JPT2, NOP14-AS1, PRDX6, DNAJC21, IPO4, FKBP9, NUBP1, WHRN,
SPATA20, MYBL2, IMPACT, NLRP1, L3MBTL2, HAUS4, SEC13, ABCF3, RARRES1, ABHD10, EDARADD, LGR4, NCAPD2, FAM168B, EPAS1, CALCOCO2, GEMIN2, TUFT1, ANP32A, ZFAND2A, ILF2, ELOC, SYNJ2, OTULIN, TRNP1,
SLC29A4, C6orf136, COBLL1, ETFB, DZIP1L, ZNF174, LOC692247, SCAMP3, HEXIM2, UBXN11, VKORC1L1, LIMA1, SETD1A, RPRD2, INPPL1, CTNNA1, TRIM16L, PIMREG, HACD3, SIGMAR1, CASK, PDLIM7, U2AF1L4, TMEM70, IFT140,
PHB1, ABCC3, CRTC3, NDUFB10, RDH10, DENND3, ARHGAP1, NADK2, TTC17, CTBP1, CRY1, NCOA7, SLC35F6, MIR943, P3H4, CHLSN, NDUFS3, CASP9, ERAL1, GPLD1, HEATR3, SIX5, MBD6, GTF3C2, SPMIP4,
DNAJB6, SIDT1, PSMB6, SELENBP1, ZNF687, PSMD13, TMEM248, LMLN, IMP4, YEATS2, EPN1, LACTB2, TBCE, VAMP5, TMEM131L, OPN3, TCF7L1, RECK, PI4KB, CDT1, WWC2, ADGRG6, TSPAN4, SLC39A1, CASKIN1,
TNS3, CERS2, ADAR, UBE2Q1, CITED2, MIR4707, POTEKP, PTPRM, PHETA2, SMYD5, POTEF, POLR2I, OAZ2, RHBDD3, ADGRA2, TBC1D24, TMEM128, RBPMS, BST1, LPIN2, MIR1282, BANP, GTF2IRD1, IL11RA, SETD1B,
PMVK, MYH11, PPP1R3F, EPB41L4A, GOSR2, ATG101, NUB1, HCG18, MYL12A, ARHGEF40, FBN1, FARP1, CKAP5, INO80, ST7-AS2, PTPRN, MIIP, ABCG2, BAIAP3, TTC38, P3H1, LYSMD1, RARB, KIF17, SLC39A13,
PTMS, APOO, DYNLT2B, STON1, STAC2, TRAF2, THEM4, SEPHS1, ACACB, SPOP, CDIP1, THRA, LDLRAD4, ALDH18A1, SYNE1, PEX14, ELK1, PBX1, KCNH2, SYDE2, PPP2R3C, FBLIM1, ARHGEF17, GRIN2D, TBC1D31,
ENTREP3, TMEM18, LMNTD2, STOML2, FLYWCH1, CIAO2A, DYNC2I1, RBSN, BABAM2-AS1, RAB40C, CSNK2A2, VEPH1, MRPL52, CTBP1-AS, TIGD5, JTB, TBC1D9B, ADRM1, EXOSC1, NOD1, PTCH1, PIGB, GYG2, VPS53, PPME1,
NAA38, ALKBH3, ANTXR1, SORBS3, PITPNM1, PSENEN, CRK, UQCRFS1, TBL2, FTO-IT1, USP3, GOLGA3, KDM5C, VAPA, RAPGEF2, XXYLT1, TOLLIP, C12orf57, C1S, MXD3, CENPM, ZNF578, UNC119, HAUS5, PHYH,
PRDM1, DLX4, LOC145837, TRIM16, STON1-GTF2A1L, TAF3, SLC26A1, ZNF609, ZNF746, QTRT2, ARHGEF39, CRTC2, CUX1, DNM3, ATG13, PLXNB2, MAP2K6, FUS, ATP5MG, RNF121, LMO4, RPAP1, EMC9, SLC75A1, OPLAH,
YKT6, MTR, FEZ2, SCARB1, CA5BP1, SLC7A6OS, SYNPO, MRPL55, NSUN5, HLA-F, OIP5-AS1, GDAP1, MRPL51, EHD4, GLOD4, MCRS1, HDAC6, DVL2, CLIC2, TMEM222, NOL4L, G6PD, PKM, SNX6, KLC2,
MAN1C1, MLF1, TOX4, PTDSS2, AK1, PCSK6, MRPL27, AMOTL2, MB21D2, NT5C3A, LOC100287837, FBXO4, NUDT17, CPLANE1, LOC145694, NUDT2, FAM86C1P, SLC48A1, TYW1, RASSF7, SRP54, GNL3L, SMPD4, ARL5B, NEURL4,
MAP7D2, MYLK3, TTC27, SIDT2, MDH2, MED13L, ABLIM2, DHDDS, DIS3L, MCM3AP, LOC100506544, ST3GAL2, ARHGAP42, PTPMT1, KNOP1, TP53BP1, OGFOD1, TBC1D12

Low expression (667):
NFX1 PTPN11 C2orf69 PRPSAP1 NEMF HNRNPH2 HDAC8 SPTLC2 ABRAXAS2 SNORD58B VMA21 RPL36A-HNRNPH2 CKMT2-AS1 LYSET CARF CLK1 SPRN EEF1AKMT2 PPP2R2D ZBTB26 ZNF33B SCART1 ZMYM6 BCCIP HYCC2
UHRF2 FAM86DP TMEM167A RANBP6 CYB561D1 ETFRF1 SCAMP1-AS1 LINC01530 ALG13 OTUD6B-AS1 LOC100505549 SMIM8 RPL17-C18orf32 BRD10 SWSAP1 ZSCAN12P1 ZNF292 FUT8-AS1 ZZZ3 LRRC39 ZRANB1 MLANA DHFR RLF ZBTB33
CIPC BRWD1 CDC37L1 SOCS4 RNU2-1 MIR3064 THOC2 TMEM161B PGM5P2 EPG5 RPL10 ARK2N COIL FLJ21408 SAV1 LOC286437 PTRH2 SF3B1 DDX1 BAG5 PEX6 H3-3B TMEM59 VPS4B EDRF1
ACYP1 ERCC6 ZDHHC20 YIPF1 TYW5 THUMPD1 CLHC1 RAD17 INTS5 FASTKD2 ERGIC2 ZRANB2 MARCHF9 SNORD103B C10orf143 STXBP3 SUMO1 LARP7 MTRES1 HNRNPUL2 AGGF1 INTS2 H2AC12 RNU2-2 SREK1IP1
ZNF557 PALB2 SMPD2 ADNP2 C1GALT1C1 EIF4A2 HNRNPUL2-BSCL2 ZNF589 TOPORS OTUD6B PSMA3-AS1 CDCP2 ZNF830 TIMM8A PLPP6 PRPF39 SNX16 ZNF165 DDX5 MRPS21 AASDH SREK1 EEF1A1 LOC100506634 LRRFIP1
SRRM5 RPL17 ZNF180 THAP9 MOSMO RBBP4 ZNF428 ZBTB6 JMJD1C NT5C1B ILF3-DT FMR1 ALG10 PYROXD1 HMGN4 TMEM69 QSER1 ZNF561 KDSR GON7 KAT5 FAM53B USP16 BTF3L4 RB1CC1
CASP8AP2 TRMT13 TAF9 PARD6G-AS1 SMARCAD1 DMAC1 BUB3 SLC25A53 TRMT5 KDM4C CAPS2 ARF6 SNORD58A ARL13A PIGW INO80D TRAPPC10 KIAA1143 SCAMP1 CENPC MTF2 CATSPERQ SNORA23 AKAP3 BRWD3
SRSF5 AMPD1 RBM41 USP6 CD58 PKNOX1 PHF6 LINC01144 C17orf58 TIMM21 KDM4A-AS1 HSP90AA4P ZDHHC11B PPIL6 TCEANC2 PAXBP1-AS1 RPS4X ALG6 AMN1 RELCH CCNH COPS2 ATRX GTF2B ZNF407
C1orf216 SLC35A1 ZBTB1 RLIM LINC01963 ANKRA2 GPATCH2L PUM3 ZFAND6 LOC100132352 NCBP3 PABIR2 TXNDC16 PRG4 C22orf23 ATXN3 CFAP70 ZUP1 DNM1L SNHG21 HAUS1 SETDB2 MRPS17 SLC25A14 H4C16
SMURF2 NORAD FEM1C PIGM CCDC175 TXNL4A BBS10 ARLN ZNG1F GPAM LOC100288842 ZSCAN9 PLGRKT KLHL27 LOC100289511 CPNE3 ARG2 ORC2 PGBD3 ZNF490 ZNF791 ZNF511 EIF2S2 H2AC13 GIN1
YTHDC2 RPF1 BTBD1 ARB2A ITGB1BP2 RAB41 LLPH MBD4 MAPK1IP1L OGA CERT1 TOMM20L ZNF700 ADM5 MICALL1 NARS1 ANGEL2 ABHD5 PRP4K CARD8-AS1 WDR48 LYL1 GLIPR1L1 IGBP1 SNORA50C
FGFR1OP2 C18orf32 MMGT1 SMIM12 CCNT2-AS1 MNAT1 RTTN SNORD18B ULK3 FANCM SDAD1 KRR1 WDR36 COX11 TXNDC12 PHF3 MSH3 RBM39 JKAMP HDHD2 PUS10 ATP2A1 ZNF785 RPL32P3 MTIF3
POLI USPL1 TMEM138 GJA9-MYCBP PIKFYVE TECR DMAC2L DNAJC28 ZDHHC6 KDM4A LOC728323 SGO2 FRYL RCBTB2 RSPH4A NUS1 SNIP1 AP3M1 MEGF8 ABHD14B KYAT3 STAMBP RMDN1 SPRYD4 CFAP126
HIGD1B GPBP1L1 ZMPSTE24 BCAP31 DNTTIP2 PIN4 CUTA PARG RUFY2 KLHL28 ZNF143 CCDC62 ZNF763 ZNF267 FBXO38 NARF MTMR7 MYCBP DNAJB14 AMD1 ARRDC3-AS1 CEP120 SLC25A16 ARTN MTMR4
WDR11 TTC3P1 SYNC CAGE1 RESF1 GNG3 UTP15 FERRY3 ALDH16A1 PRPF40A ZKSCAN4 EFCAB7 GPBP1 ZNF780B NEK9 ZNF562 CFAP58 RANBP2 ZNF654 MXD1 RPL36AL ZNF449 TRAPPC13 LINC01003 SNORD103A
BRCC3 MTAP TUBD1 N4BP2L2 FMR1-AS1 TEX261 APOM VBP1 PRDM10 PIAS2 STK11 MED13 INPP5F CLP1 ZDHHC11 TRAK2 LOC100507316 STK4-DT SCARNA16 MGC16275 ZNF23 CUL3 MARS2 EIF1AX RNASEH2C
MIR4647 PIK3C3 ARV1 RBMX2 DANCR SNORA53 LRRC70 ETAA1 EOLA2-DT PLCXD1 GABPA ZNF407-AS1 RGL2 ZNF627 MTMR1 MXI1 GSKIP CPSF4L BSX RBM26-AS1 SNORD16 TRIM27 ACSBG1 GMFG H2AC6
TMEM81 SLC2A1-DT LOC100652972 PODNL1 SNHG10 HELQ LRRC34 ADCY10P1 NOL11 OSGIN2 TMX3 ZNF823 RBM44 ATG2B SNORD98 RINL KDM1B ZNF567 ZNF485 LOC100287015 NOX1 ZNF440 H4C3 PTGR2 SNHG16
GRB2 SCAF4 GFM2 ZMYM5 TUBGCP2 CDIPTOSP LTN1 ATXN7L2 GJA9 CCDC91 JAK2 METTL9 BTBD18 FAM219B MPHOSPH10 MTM1 NKRF TRIP11 MED29 ABCB7 SNORD46 SOWAHD ADIPOR2 ERI2 LOC100630918
GCH1 SNORD58C DBT TIGD1 STAG2 PSMC6 MTRF1 SACK1E MTF1 SNAPC3 BPTF LYRM2 MIER1 EIF3J-DT SNORA70 AREL1 C6orf62 ZNRD2-DT ZNF77 AKIRIN1 IFNAR1 MOAP1 SEC11A ZNF780A NSA2
PRPF38A CCDC171 RHBDD1 APOLD1 TMX1 SMIM26 RAMAC C2 ICE1 TMLHE MPI PLEKHM1P1 ZNF571-AS1 PROX2 XIAP METTL14 MIR4315-2 PPWD1 MIER3 SEC24B-AS1 UTP3 GTF3C3 LINC00630 HK2 BLTP1
TMEM223 DYM KCTD18 TOP1P1 DHRS11 KCNRG SOS2 UBE2Q2 RNPC3 GTF2IRD2P1 FERMT3 ZFP91 ZNF17 KDM3A SMU1 TTLL5 ZNF37BP NRIP2 TIMCC POLR2J2 EIF2B2 CAPRIN2 CWC27 LOC283693 LOC256880
SNORA20 VCF1 LRRN4CL TRIM13 GLIPR1 INTS6-AS1 SRFBP1 HCG25 MED19 ZNF317 NCKIPSD WBP4 ZSWIM4 DMXL1 SRSF11 NOP58 IDH1-AS1 FBXL3 ZNF175 IREB2 ZNF189 LZTFL1 RABGAP1 GLRX3 IPO7
MBD2 SNORD96A RRN3P3 MIR630 ZNF473 THAP9-AS1 LOC100507071 LOC100294145 ZNF571 TUT1 YTHDC1 B3GAT2 ZDHHC21 JMY XRCC5 PIGN ZSWIM1 SKIC3 PAK1IP1 HEXA-AS1 NPIPB4 WDR31 DCAF7 MMP19 LOC100506276
ZNF833P CALR MTCP1 COQ10B MIS18BP1 NIPSNAP3A UPK3BL1 CCDC146 DHX32 GATM ZBTB25 H3C10 FAM32A RBMXL1 ZNF845 PIBF1 TAF1 ACOX2 SLC25A46 EIF4EBP2 SLC37A2 GCGR ABT1 TAS2R68P POLR3G
ZSCAN26 MRPL39 TRIAP1 SLC35A5 SLC25A25-AS1 H4C8 CGRRF1 LAMTOR3 SHISAL2B MEX3C ZNF230 ZBED8L ZBTB3 EFL1 BRIP1 TMEM35B ZBED5-AS1 FBXO22-AS1 EXOC1 NKAP CHD1 IER3IP1 SCAI CLN5 CD164
PSIP1 DCTN5 PUS3 RYR3 TCAIM PPIG TUBB1 SMIM11 AFMID ARHGAP27P1 LOC100270804 ALMS1 BTD IL16 ANGPT2 BLOC1S6 UTP11

Gene set: NCI-H1651
disease: adenocarcinoma; non-small cell lung cancer (Cell Line Ontology, CLO_0008008)
